chiasma
Canis lupus familiaris, Gene Ontology annotations

A connection formed between chromatids, visible during meiosis, thought to be the point of the interchange involved in crossing-over.

Identifier: GO:0005712
Parent terms: is a cellular anatomical structure; part of condensed nuclear chromosome
Aspect: cellular component
Evidence codes: IEA electronic annotation

Genes annotated directly (1):
- MLH1 (mutL homolog 1): located in, IEA
